adenylylsulfate kinase activity
Bos taurus, Gene Ontology annotations

Catalysis of the reaction: adenosine 5'-phosphosulfate + ATP = 3'-phosphoadenylyl sulfate + ADP + H+.

Identifier: GO:0004020
Synonyms: adenosine-5'-phosphosulfate 3'-phosphotransferase activity; adenosine-5'-phosphosulphate 3'-phosphotransferase activity; adenylyl-sulfate kinase activity; adenylyl-sulphate kinase activity
Parent terms: is a kinase activity; is a phosphotransferase activity, alcohol group as acceptor
Aspect: molecular function
Evidence codes: IEA electronic annotation

Genes annotated directly (2):
- PAPSS1 (3'-phosphoadenosine 5'-phosphosulfate synthase 1): enables, IEA
- PAPSS2 (3'-phosphoadenosine 5'-phosphosulfate synthase 2): enables, IEA
